Relations of Homo sapiens KCNIP1 in MSigDB transcription factor motif sets, through Pathway Commons

KCNIP1 has its expression controlled by NR3C1; PAX5; SP1; TCF3.